Organism: Arabidopsis thaliana
Source: Gene Ontology annotations
Aspect: cellular component
Evidence codes: IPI physical interaction

Genes annotated directly (1):
- AT3G15351 (P53/DNA damage-regulated protein): is active in, IPI with AT1G26660, PFD6, RIN1, AT5G67630 PMID:40026265

GO term: RPAP3/R2TP/prefoldin-like complex
A protein complex first characterized in human and comprised of a R2TP module (R2TP complex), a prefoldin-like module (containing both prefoldin-like proteins and canonical prefoldins), WD40 repeat protein Monad/WDR92 and DNA-dependent RNA polymerase subunit RPB5. This complex might have chaperone activity.
Identifier: GO:1990062
Parent terms: is a protein-containing complex
